microRNA set: sphinganine-1-phosphate metabolic process (GO:0006668)
Species: Mus musculus
Database: miEAA, GO Annotations indirect mature

microRNAs (11):
- mmu-miR-181a-5p
- mmu-miR-181b-5p
- mmu-miR-181c-5p
- mmu-miR-181d-5p
- mmu-miR-1953
- mmu-miR-26a-5p
- mmu-miR-3100-5p
- mmu-miR-340-5p
- mmu-miR-34b-5p
- mmu-miR-450b-3p
- mmu-miR-582-5p
